Compound: progesterone
Organism: Homo sapiens
Source: DSigDB
Evidence: approved drug, ChEMBL activity

Targets (15):
- RXRA (retinoid X receptor alpha): Potency 35481.3 nM
- MAPK1 (mitogen-activated protein kinase 1): Potency 14125.4 nM
- CYP2C19 (cytochrome P450 family 2 subfamily C member 19)
- TDP1 (tyrosyl-DNA phosphodiesterase 1)
- NR3C1 (nuclear receptor subfamily 3 group C member 1): Potency 5011.9 nM; Potency 10000.0 nM; Potency 6309.6 nM
- CYP3A4 (cytochrome P450 family 3 subfamily A member 4)
- RORC (RAR related orphan receptor C): Potency 8412.7 nM; Potency 21131.7 nM
- TARDBP (TAR DNA binding protein): Potency 35481.3 nM
- CYP2C9 (cytochrome P450 family 2 subfamily C member 9)
- CYP1A2 (cytochrome P450 family 1 subfamily A member 2)
- PGR (progesterone receptor)
- CYP2D6 (cytochrome P450 family 2 subfamily D member 6 (gene/pseudogene))
- ALDH1A1 (aldehyde dehydrogenase 1 family member A1): Potency 11220.2 nM
- AR (androgen receptor): Potency 25.1 nM; Potency 63.1 nM
- NFE2L2 (NFE2 like bZIP transcription factor 2): Potency 37578.0 nM
